Gene set: mmu-miR-378a-3p
Species: Mus musculus
Database: Enrichr library miRTarBase 2017
Set type: experimentally supported targets of a microRNA
Resource: http://mirtarbase.mbc.nctu.edu.tw/

Genes (21):
Arhgef39, Scfd2, Il17re, Tgfbr3, Ncoa7, Tnfrsf1b, Aoc3, Dkc1, Cpox, Csf2rb, HLA-E, Stk32b, Tsn, Gli3, Ercc6, Dnajb1, Kif15, Mapk1, Polr2l, Il17rd, Nfe2l1
